# lncRNA catabolic process

Organism: Danio rerio
Source: Gene Ontology annotations
Aspect: biological process
Evidence codes: IEA electronic annotation; ISS sequence or structural similarity

The chemical reactions and pathways resulting in the breakdown of lncRNAs, non-coding RNAs over 200 nucleotides in length.

Genes annotated directly (1):
- wdr82 (WD repeat domain 82): involved in, ISS; IEA

Identifier: GO:0110064
Synonyms: lncRNA breakdown; lncRNA catabolism; lncRNA degradation
Parent terms: is a RNA catabolic process
